Relations of Homo sapiens MINDY2 in MSigDB transcription factor motif sets, through Pathway Commons

MINDY2 has its expression controlled by ELK1; MEF2A; NF1; RUNX2; SREBF1; TLX2.